Disease: immunodeficiency 107
Species: Homo sapiens
Database: Rat Genome Database disease ontology annotations
Description: A primary immunodeficiency disease that is characterized by the development of invasive and severe life-threatening infections with S. aureus affecting the skin and/or lungs and that has material basis in heterozygous mutation in the OTULIN gene on chromosome 5p15.
Identifier: DOID:0061076
Synonyms: IMD107
Parent terms: is a autosomal dominant disease; is a primary immunodeficiency disease; is a lung disease; is a Staphylococcal Infections
Evidence codes: IAGP association of genotype and phenotype

Genes annotated directly (1):
- OTULIN (OTU deubiquitinase with linear linkage specificity): IAGP from ClinVar; IAGP from OMIM; IAGP from ClinVar PMID:35587511
